Gene set: 19278812-Table1
Species: Homo sapiens
Database: Harmonizome dataset GeneSigDB Published Gene Signatures
Study: PMID:19278812
Link: http://genesigdb.org/genesigdb/signaturedetail.jsp?signatureId=19278812-Table1
Set type: PubMedID
Association: gene-PubMedID associations by PubMedID of publication reporting gene signature
Measurement: association by data aggregation

Genes (53):
IMPDH1, BCL2L1, IL12A, SKAP1, PAICS, NMNAT1, AK1, GART, HPRT1, AMPD1, IL18, PNP, NT5E, AK4, NT5C2, IL6, CASP6, IMPDH2, DFFB, MAPK1, APRT, GRK6, CASP8, BCL10, ATIC,
NDUFS4, ADORA2A, NT5C1A, ADSL, GMPS, PRPS2, MAPK14, NT5M, ADORA1, AMPD2, ARPP19, PRPS1, DFFA, ADORA3, IL7R, AMPD3, CASP3, ADK, ADORA2B, SKAP2, BAX, CD38, DPP4, IL4, CASP9,
NOS3, IL2RG, DAP
